Organism: Homo sapiens
Source: GeneSigDB
Tissue: Embryonic Stem Cell
Study organism: Human
Platform: Illumina HumanWG 6 V2
Source paper: PMID 17823238, TableS51

Genes (463):
GPR146, IL21R, OR52B2, SIGMAR1, EGFR, NPFFR2, ERBB3, TGFBR1, OR52N1, CALCR, MCHR1, VIPR2, KLRG1, ADGRF3, KIR2DL3, GRM4, PGRMC2, LPAR6, ADIPOR2, IL10RB, TAAR2, GPR21, OR2B2, LILRA5, AR,
GPR12, TMEM147, NOTCH1, OR6N1, IGF1R, IL11RA, NPBWR1, OR10R3P, ACVR2A, CLEC11A, OR1D2, GPR25, GPR83, GPR68, IGFBP2, TACR2, PDGFRL, LGR4, OR5M8, MRGPRF, OR10X1, OR2T3, FZD3, GFRA2, ASGR2,
IL13RA1, THRB, GLRA1, OR13C3, SFRP5, OR10V1, TLR10, IL17RD, P2RY8, TNFRSF10B, HRH3, PSEN2, ADRA2C, OR2AP1, ACVR1, MC2R, OR1E2, ADGRL1, OR52E6, OR5P2, LDLR, FZD10, GPRC5B, ERBB2, FFAR4,
PTPRK, MELK, OR1N2, GPR63, LPAR5, ACVR1B, ACVR2B, MTNR1A, PTPRN, CD40, ADGRL2, GPR142, IL10RA, GABBR2, OR52R1, NPR1, CSF2RA, RXRA, IGF2R, GPR143, GABRB3, GPR156, CHRNB1, TNFRSF11B, ADGRL3,
GALR3, P2RX7, OR51A7, IL31RA, ROBO4, ADIPOR1, FZD5, CRHR2, PTPRU, GHR, OR1A2, GPR132, OR4C45, KLRK1, ROR1, IL1R1, TNFRSF19, OR11L1, RFFL, RXRG, OR13C8, LEPR, TMED1, OGFR, GABRA1,
OR51A2, MERTK, TNFRSF6B, OR2B6, NMUR1, OR2K2, PSEN1, PTCH1, OR52A1, TLR1, OR11H4, PRLHR, GRIK5, GABRB1, CHRNA3, INSRR, HCAR1, DRD4, PTPRN2, OR6C4, GPR20, PTPRZ1, VIPR1, OR6Q1, RORA,
GLRB, TNFRSF1A, LGR5, OR4D2, MC3R, FZD6, OR52D1, GPR3, RAMP2, FAS, AMFR, ADGRG5, ADGRG2, AVPR2, OR2Z1, GPR160, OR2J2, TNFRSF9, HRH2, OR2F2, OR2D3, OPRM1, CHRNA5, OR2T10, CRLF1,
BRS3, OR52E2, RAMP1, CSF2RB, GRM7, OR51A10P, OR6V1, DRD5, GFRA4, BMPR1A, OR2C3, RAC1, OR9A2, NPR2, TACR1, GABRA6, OR2Y1, GABRP, PTH2R, ESRRG, TGFBR3, PRLR, IL17RA, OR6K3, GNRHR2,
P2RX1, RARG, TEKT3, OR5V1, NOTCH3, OR51V1, OR1A1, OR4C13, OR7E91P, CXCR1, P2RX2, FGFR3, GPR150, PTPRCAP, OR2B11, RARA, FZD2, OR52K2, IL5RA, CRHR1, GPR37L1, PTPRS, P2RY14, AGER, MRGPRX4,
OR5AR1, PPFIA3, PILRA, ADGRF2P, CHRNB2, ANTXR1, TNFRSF21, OR1N1, OR5L2, FRZB, HTR2B, HTR3A, ACKR3, LILRA3, NPTN, P2RY11, TPRA1, LILRB1, GPR108, OXGR1, HTR1A, OR5D18, HTR7, ADRA1D, GPR155,
CCR2, ROR2, PTPRO, OR4S1, FZD1, OR4C6, PILRB, IL15RA, TNFRSF14, PTPRG, OR10AC1, ADORA1, OGFRL1, PPFIA1, TSPOAP1, P2RX6, OR4F15, CMKLR2, PGRMC1, OR6C65, AGTR2, NTRK2, GPR27, PTPRH, OR5A1,
ADRA2B, CRLF3, FCRL3, AXL, OR8D1, OR10A4, OR2W3, OR10G4, ADORA2A, ADGRG1, GRIA3, OR56A3, OR6C3, EDNRB, GRM3, TSPO, IL17RE, PKD1L3, OR14A16, OR5P3, OR2D2, ROBO1, TIRAP, GPR19, CHRNE,
PDGFRA, PSMG2, IFNLR1, GRPR, OPRL1, IL17RB, LILRA6, GPRC5C, TEK, OR2F1, OR52N2, IL2RG, ANTXR2, OR1M1, PDGFRB, GRIN1, THRA, GPR50, CCR6, OR56B4, EPOR, OR2H1, OR10G7, ARRB1, LPAR4,
KLRC3, TRAF3, RORB, HTR3C, ADRA2A, UTS2R, XCR1, HTR1D, GPR161, TNFRSF10C, NLE1, OR6M1, OR1L8, OR52W1, OR56B1, TNFRSF13B, QRFPR, PTPRF, FZD9, CHRM1, CHRNB3, OR1J4, CMTM1, OR4C3, HTR3E,
OR51B4, PTPRM, OR6S1, OR13J1, ADGRG3, CNTFR, ESRRA, BMPR2, TNFRSF10D, KIR3DS1, OR5AP2, OR1I1, PTPRC, RELT, OR4X1, IFNGR2, NOTCH4, OR4C46, SLC52A2, TNFRSF12A, KDR, IL9R, LILRB4, GCGR, IL4R,
GABBR1, RIPK1, CHRNA7, FSHR, IFNGR1, CHRM3, ASGR1, APLNR, GABRA5, IFT57, OR1J1, TNFRSF25, OR51A4, ADGRV1, OR7D2, OR8B4, OR8B12, OR1F1, OR4K2, ADGRA2, OR5W2, IL17RC, OR8H3, OR2A20P, GRIA4,
CRLF2, GFRA1, GABRG2, CXCR4, RORC, TNFRSF17, RXRB, SECTM1, ADRA1A, GPR141, LHCGR, PTPRT, EDNRA, GALR2, INSR, RXFP3, GPR75, OR13C5, GABRQ, LGR6, OR5D14, HTR2A, OR2AG2, HTR5A, OR4M2,
CHRM2, FLT3, OR6B2, P2RY13, SSTR1, PTPRA, FGFR4, GABRE, FFAR2, IL27RA, OR51B2, OR2T8, OR8B8, KISS1R, FZD4, GPR32, TLR8, OR10J6P, OR1D5, TNFRSF8, ADGRD1, OR8U3, OR5AQ1P, GPBAR1, CHRNA9,
TLR9, TNFRSF13C, FLT4, GPR37, HTR4, OR1K1, GLRA2, FZD8, PAFAH2, CNR1, GABRB2, OPRK1, KIR3DL1

Signature: EmbryonicStemCell_Soh07_469genes
Supplementary Table 5. List of human membrane receptors expressed in hESCs and hEBs sorted in descending order of signal intensity ratio of ESC/EB (Illumina platform). Only those genes with median signal intensities >10 in ESC were retained in this list.
